ZNF710-AS1
Homo sapiens, Enrichr library lncHUB lncRNA Co-Expression

Set type: genes whose expression correlates most with the named gene across public RNA-seq samples
Resource: https://amp.pharm.mssm.edu/lnchub/

Genes (100):
ACO2 ACSBG1 ADCY2 ADCYAP1R1 ALDOC AMER2 APBB1 APC2 ARNT2 ASPNAT ATP1A2 ATP1B2 ATP6V1G2 BAALC BSND C3orf18 CACNG7 CADM4 CASTOR3P CDH20 CDIP1 CIPC CLCNKB CLN8 CTNND2
DCLK2 DGLUCY DMAC2L DTNA DUSP15 ENHO EVI5L FAM107A FAM13C FAM168A FBXO44 FEZ1 FMN2 FUT9 GPM6A GPM6B GPRC5B HCN2 HEPACAM HEPN1 HIPK2 IDH2 IL17D INSYN1 IQCK
KCNJ10 KCNN3 KIF1B KLHL25 KLHL32 LIX1 MEGF8 MIR9-1HG MLC1 MRO MTSS2 MTURN NACC2 NDRG2 NKAIN4 OTUD7A PAQR6 PEA15 PHYHIPL PINK1 PLEKHB1 POLR3H POU6F1 PPM1L PPP2R2B
PURG QKI RAB41 RFTN2 RFX4 RGMA SFXN5 SH3GL2 SLC25A4 SLC43A2 SNN SPARCL1 SPIRE1 TBC1D14 THRA TMEM38A TMOD2 TRIM50 TSC22D4 TSPAN7 TTYH1 WASF3 ZBTB47 ZHX3 ZNF710
